KRTAP16-1 (Homo sapiens): relations recorded in curated interaction databases

KRTAP16-1 interacts with EGFR (BioGRID) [PMID 28065597].